Organism: Homo sapiens
Source: Enrichr library PFOCR Pathways 2023
Set type: genes read from a pathway figure of a published paper
Resource: https://pfocr.wikipathways.org/

Genes (19):
- H1F6
- ARL8B (ARF like GTPase 8B)
- GSR (glutathione-disulfide reductase)
- MAPT (microtubule associated protein tau)
- STX1A (syntaxin 1A)
- ANP32A (acidic nuclear phosphoprotein 32 family member A)
- GZMB (granzyme B)
- CSNK2A1 (casein kinase 2 alpha 1)
- AP2A2 (adaptor related protein complex 2 subunit alpha 2)
- STIP1 (stress induced phosphoprotein 1)
- HNRNPA2B1 (heterogeneous nuclear ribonucleoprotein A2/B1)
- H1-6 (H1.6 linker histone, cluster member)
- ATP5F1B (ATP synthase F1 subunit beta)
- MECP2 (methyl-CpG binding protein 2)
- ATP2B2 (ATPase plasma membrane Ca2+ transporting 2)
- SV2A (synaptic vesicle glycoprotein 2A)
- DEK (DEK proto-oncogene)
- PPP2CA (protein phosphatase 2 catalytic subunit alpha)
- LRRC8A (leucine rich repeat containing 8 VRAC subunit A)

Gene set: PMC6650964 F5a
Study: PMC6650964
